Adipose - Visceral (Omentum) Male 20-29
Homo sapiens, Enrichr library GTEx Tissues V8 2023

Set type: genes expressed above or below average in a tissue or tissue sample
Resource: https://gtexportal.org/home/

Up-regulated or higher (100):
- ACVR1C (activin A receptor type 1C)
- ADAMTS1 (ADAM metallopeptidase with thrombospondin type 1 motif 1)
- ADAMTS15 (ADAM metallopeptidase with thrombospondin type 1 motif 15)
- ADAMTS4 (ADAM metallopeptidase with thrombospondin type 1 motif 4)
- ADAMTS9 (ADAM metallopeptidase with thrombospondin type 1 motif 9)
- ADIPOQ (adiponectin, C1Q and collagen domain containing)
- ALDH1A3 (aldehyde dehydrogenase 1 family member A3)
- APOL4 (apolipoprotein L4)
- ATP1B3 (ATPase Na+/K+ transporting subunit beta 3)
- BDKRB2 (bradykinin receptor B2)
- C2orf66 (chromosome 2 open reading frame 66)
- CCDC71L (coiled-coil domain containing 71 like)
- CCL2 (C-C motif chemokine ligand 2)
- CCL8 (C-C motif chemokine ligand 8)
- CCNL1 (cyclin L1)
- CD93 (CD93 molecule)
- CDC42EP2 (CDC42 effector protein 2)
- CDC42EP4 (CDC42 effector protein 4)
- CDKN1A (cyclin dependent kinase inhibitor 1A)
- CDKN2C (cyclin dependent kinase inhibitor 2C)
- CH25H (cholesterol 25-hydroxylase)
- CIDEA (cell death inducing DFFA like effector a)
- CPSF4L (cleavage and polyadenylation specific factor 4 like)
- CRISPLD2 (cysteine rich secretory protein LCCL domain containing 2)
- CSRNP1 (cysteine and serine rich nuclear protein 1)
- CTSL (cathepsin L)
- CXCL2 (C-X-C motif chemokine ligand 2)
- CXCL3 (C-X-C motif chemokine ligand 3)
- CYB5D1 (cytochrome b5 domain containing 1)
- DCUN1D3 (defective in cullin neddylation 1 domain containing 3)
- DDX21 (DExD-box helicase 21)
- DGAT2 (diacylglycerol O-acyltransferase 2)
- DLC1 (DLC1 Rho GTPase activating protein)
- DUSP6 (dual specificity phosphatase 6)
- EGR3 (early growth response 3)
- FABP4 (fatty acid binding protein 4)
- FAM110D (family with sequence similarity 110 member D)
- FAM89A (family with sequence similarity 89 member A)
- FASN (fatty acid synthase)
- FOSB (FosB proto-oncogene, AP-1 transcription factor subunit)
- FOSL1 (FOS like 1, AP-1 transcription factor subunit)
- FOSL2 (FOS like 2, AP-1 transcription factor subunit)
- G0S2 (G0/G1 switch 2)
- GFPT2 (glutamine--fructose-6-phosphate transaminase 2)
- GGCT (gamma-glutamylcyclotransferase)
- GHR (growth hormone receptor)
- GPBAR1 (G protein-coupled bile acid receptor 1)
- GPD1 (glycerol-3-phosphate dehydrogenase 1)
- GPR4 (G protein-coupled receptor 4)
- HAS1 (hyaluronan synthase 1)
- ICAM1 (intercellular adhesion molecule 1)
- IGF1 (insulin like growth factor 1)
- IL1R1 (interleukin 1 receptor type 1)
- IL6 (interleukin 6)
- KDM6B (lysine demethylase 6B)
- LGALS12 (galectin 12)
- LIF (LIF interleukin 6 family cytokine)
- LPL (lipoprotein lipase)
- MAP3K8 (mitogen-activated protein kinase kinase kinase 8)
- MCL1 (MCL1 apoptosis regulator, BCL2 family member)
- MEDAG (mesenteric estrogen dependent adipogenesis)
- MEST (mesoderm specific transcript)
- MMP19 (matrix metallopeptidase 19)
- MT1A (metallothionein 1A)
- MT1E (metallothionein 1E)
- MT1M (metallothionein 1M)
- MYC (MYC proto-oncogene, bHLH transcription factor)
- NFIL3 (nuclear factor, interleukin 3 regulated)
- NMB (neuromedin B)
- NOCT (nocturnin)
- NR4A3 (nuclear receptor subfamily 4 group A member 3)
- NWD2 (NACHT and WD repeat domain containing 2)
- OR2B11 (olfactory receptor family 2 subfamily B member 11)
- OR52N1 (olfactory receptor family 52 subfamily N member 1)
- OR52N5 (olfactory receptor family 52 subfamily N member 5)
- PIM1 (Pim-1 proto-oncogene, serine/threonine kinase)
- PLAU (plasminogen activator, urokinase)
- PNP (purine nucleoside phosphorylase)
- PNPLA2 (patatin like domain 2, triacylglycerol lipase)
- PPARG (peroxisome proliferator activated receptor gamma)
- PPP1R15B (protein phosphatase 1 regulatory subunit 15B)
- PPRC1 (PPARG related coactivator 1)
- PRKAR2B (protein kinase cAMP-dependent type II regulatory subunit beta)
- RDH10 (retinol dehydrogenase 10)
- SELE (selectin E)
- SERTAD1 (SERTA domain containing 1)
- SLC25A25 (solute carrier family 25 member 25)
- SLC7A10 (solute carrier family 7 member 10)
- SNAI1 (snail family transcriptional repressor 1)
- SOCS3 (suppressor of cytokine signaling 3)
- SOX17 (SRY-box transcription factor 17)
- SOX18 (SRY-box transcription factor 18)
- SPSB1 (splA/ryanodine receptor domain and SOCS box containing 1)
- THBD (thrombomodulin)
- TIMP4 (TIMP metallopeptidase inhibitor 4)
- TM4SF1 (transmembrane 4 L six family member 1)
- TMEM132C (transmembrane protein 132C)
- TMEM88 (transmembrane protein 88)
- TRIB1 (tribbles pseudokinase 1)
- UAP1 (UDP-N-acetylglucosamine pyrophosphorylase 1)
